Organism: Homo sapiens
Source: Harmonizome dataset GeneRIF Biological Term Annotations
Set type: biological term
Association: gene-biological term associations from literature-supported statements describing functions of genes
Measurement: association by literature curation

Genes (8):
ABCB1, CYP3A4, MEFV, MTHFR, PPBP, TNF, TNFRSF1A, TUBB3

Set: colchicine
An alkaloid that is a carbotricyclic compound comprising 5,6,7,9-tetrahydrobenzo[a]heptalene having four methoxy substituents at the 1-, 2-, 3- and 10-positions as well as an oxo group at the 9-position and an acetamido group at the 7-position. It has been isolated from the plants belonging to genus Colchicum. (Chemical Entities of Biological Interest Ontology, CHEBI_23359)
